microRNA set: acinar cell differentiation (GO:0090425)
Species: Rattus norvegicus
Database: miEAA, GO Annotations indirect mature

microRNAs (1):
- rno-miR-200a-3p
